# intramembranous bone growth

Organism: Homo sapiens
Source: Gene Ontology annotations
Aspect: biological process
Evidence codes: IEA electronic annotation

The increase in size or mass of an intramembranous bone that contributes to the shaping of the bone.

Genes annotated directly (1):
- FBLN5 (fibulin 5): involved in, IEA

Identifier: GO:0098867
Parent terms: is a bone growth
